# Epinephrine glucuronide

Organism: Homo sapiens
Source: Harmonizome dataset HMDB Metabolites of Enzymes
Set type: metabolite
Association: protein-metabolite associations by manual literature curation
Measurement: association by literature curation

Genes (18):
GUSB UGT1A1 UGT1A10 UGT1A3 UGT1A4 UGT1A5 UGT1A6 UGT1A7 UGT1A8 UGT1A9 UGT2A1 UGT2A3 UGT2B11 UGT2B15 UGT2B17 UGT2B28 UGT2B4 UGT2B7

Link: http://www.hmdb.ca/metabolites/HMDB10336
